Organism: Caenorhabditis elegans
Source: WormEnrichr library GO Molecular Function AutoRIF Predicted zscore
Set type: genes predicted for the term from their co-expression with genes already linked to it

Genes (200):
F33H2.3, isw-1, K07E3.2, cam-1, tyms-1, kle-2, emb-5, xpo-1, ztf-11, pri-1, F12F6.1, F28H6.4, tam-1, sms-2, nfya-1, swsn-6, bub-3, lsy-2, jmjd-2, hel-1, F44F1.6, lag-1, mig-14, nrde-3, tag-294,
C16E9.2, mdf-2, top-1, rtfo-1, sys-1, ZK154.5, swsn-9, top-2, swsn-7, mrg-1, zen-4, T26C12.3, rsp-6, C05D9.7, cdk-1, F13A7.14, unc-37, his-72, C02B10.4, F54D5.5, penr-1, ham-3, ska-1, spr-3, rgs-7,
C06E1.1, M02D8.3, panl-3, dpff-1, cdt-1, sex-1, cdl-1, cdk-4, fzy-1, pqn-65, snfc-5, F33E2.5, dscc-1, sam-4, ceh-83, bra-2, sorf-1, pqe-1, set-1, capg-1, E02D9.1, lin-37, dsh-2, EEED8.15, inx-3,
cec-5, asd-1, pen-2, sdc-1, aly-3, hda-3, swsn-2.2, baz-2, hmg-1.2, efl-1, cec-8, C35E7.5, pabp-2, lsd-1, pap-1, bet-2, C07D10.5, nono-1, gei-4, R09F10.3, wdr-5.1, tba-1, fbxc-51, pig-1, epg-7,
hlh-2, swsn-1, C17E4.20, htz-1, capg-2, cyb-1, amx-1, F48F7.6, lin-35, C36B1.14, chdp-1, F36D3.1, tost-1, citk-1, sop-2, gfl-1, cyk-4, mys-1, bra-1, ung-1, F52D10.2, dnj-23, ztf-29, inx-2, pcn-1,
mtm-3, div-1, chd-3, ari-1.2, set-10, mcm-4, atg-16.1, T23C6.4, hst-6, lin-65, cht-1, mcm-3, rsp-2, cec-4, R11G1.7, mis-12, W05H9.2, jhdm-1, mcm-7, ani-1, lido-9, F16B12.6, hcp-6, attf-2, T05H4.11,
let-418, flh-3, nrd-1, Y82E9BR.1, AH9.3, epg-6, ddx-17, pbrm-1, ced-9, atz-1, K12H6.6, C01G6.3, kbp-2, Y82E9BR.17, pcmd-1, C39B5.2, arrd-1, hrpa-1, flh-1, pkn-1, ZK1053.4, utx-1, coh-1, cfim-2, T05H10.4,
adr-1, bath-9, ZK484.3, rif-1.1, ubc-3, lin-53, F10E9.3, hrpf-2, unc-84, pola-1, alg-2, F28H1.1, swsn-4, dpy-28, C04A11.2, cya-1, sur-2, lmn-1, erh-2, cdc-25.2, ccep-97, rnp-6, swan-1, bir-1, gfi-3

Set: RNA methyltransferase activity (GO:0008173)
